# negative regulation of MAPK cascade

Organism: Mus musculus
Source: Gene Ontology annotations
Aspect: biological process
Evidence codes: IBA biological aspect of ancestor; IDA direct assay; IEA electronic annotation; IGI genetic interaction; IMP mutant phenotype; ISO sequence orthology; ISS sequence or structural similarity; TAS traceable author statement

Any process that stops, prevents, or reduces the frequency, rate or extent of signal transduction mediated by the MAPKKK cascade.

Genes annotated directly (33):
- Abca7 (ATP-binding cassette, sub-family A member 7): involved in, IMP (occurs in neuron) PMID:27030769
- Apc (APC, WNT signaling pathway regulator): acts upstream of or within, IGI with Ctnnb1 (negatively regulates MAPK cascade) PMID:16478791; IMP (negatively regulates MAPK cascade) PMID:16478791
- Ash1l (ASH1 like histone lysine methyltransferase): acts upstream of or within, IMP (negatively regulates MAPK cascade) PMID:24012418
- Cav1 (caveolin 1, caveolae protein): acts upstream of or within, IMP (occurs in fibroblast; occurs in heart) PMID:12388077; IMP (negatively regulates MAPK cascade) PMID:12388746
- Cav3 (caveolin 3): acts upstream of or within, IMP (negatively regulates MAPK cascade) PMID:12138167 | involved in, IEA; ISO
- Dok1 (docking protein 1): acts upstream of or within, TAS PMID:11470823 | involved in, IEA
- Dok2 (docking protein 2): acts upstream of or within, TAS PMID:11470823 | involved in, IEA
- Dusp1 (dual specificity phosphatase 1): involved in, IMP PMID:8221888; ISS (happens during female meiotic nuclear division); IEA
- Dusp16 (dual specificity phosphatase 16): acts upstream of or within, ISO PMID:11489891
- Dusp19 (dual specificity phosphatase 19): acts upstream of or within, IDA PMID:11959861
- Dusp9 (dual specificity phosphatase 9): acts upstream of or within, IDA PMID:11988087
- Efna1 (ephrin A1): acts upstream of or within, IDA PMID:16547242
- Igf1r (insulin-like growth factor I receptor): acts upstream of or within, IMP (negatively regulates MAPK cascade) PMID:18451178
- Il1b (interleukin 1 beta): involved in, IDA (part of interleukin-1-mediated signaling pathway) PMID:16865359
- Irak3 (interleukin-1 receptor-associated kinase 3): involved in, IMP PMID:17379480; IEA; ISO
- Lemd2 (LEM domain containing 2): acts upstream of or within, IMP PMID:19720741
- Nf1 (neurofibromin 1): acts upstream of or within, IMP (negatively regulates MAPK cascade) PMID:16644864; ISO
- Nf2 (neurofibromin 2): acts upstream of or within, IMP (negatively regulates MAPK cascade) PMID:16405865
- Nlrp6 (NLR family, pyrin domain containing 6): acts upstream of or within, IMP PMID:22763455
- P2rx7 (purinergic receptor P2X, ligand-gated ion channel, 7): acts upstream of or within, IDA PMID:11489964
- Pebp1 (phosphatidylethanolamine binding protein 1): involved in, IBA; ISO
- Pik3cb (phosphatidylinositol-4,5-bisphosphate 3-kinase catalytic subunit beta): involved in, IMP (occurs in heart) PMID:30496354
- Ppef2 (protein phosphatase, EF hand calcium-binding domain 2): involved in, IBA; IEA; ISO
- Ppp5c (protein phosphatase 5, catalytic subunit): involved in, ISO; IEA
- Prdm15 (PR domain containing 15): involved in, IMP PMID:28740264
- Prkca (protein kinase C, alpha): acts upstream of or within, IMP PMID:11923480
- Ptpn6 (protein tyrosine phosphatase, non-receptor type 6): acts upstream of or within, IMP (negatively regulates MAPK cascade) PMID:9064344; IMP (negatively regulates MAPK cascade) PMID:9254656
- Rnf149 (ring finger protein 149): acts upstream of or within, IDA PMID:22628551
- Sbno1 (strawberry notch 1): involved in, IDA PMID:39343943
- Sh2b3 (SH2B adaptor protein 3): involved in, IMP (part of thrombopoietin-mediated signaling pathway) PMID:15337790
- Spred1 (sprouty protein with EVH-1 domain 1, related sequence): acts upstream of or within, IMP PMID:12646235 | involved in, IEA; ISO
- Spred2 (sprouty-related EVH1 domain containing 2): acts upstream of or within, IMP PMID:12646235
- Spred3 (sprouty-related EVH1 domain containing 3): acts upstream of or within, IMP PMID:12646235

Genes annotated directly: involved in, IEA; ISO (12):
- Apoe (apolipoprotein E)
- Cblc (Cbl proto-oncogene c)
- Cdk12 (cyclin dependent kinase 12)
- Dag1 (dystroglycan 1)
- Dusp6 (dual specificity phosphatase 6)
- Gba1 (glucosylceramidase beta 1)
- Lax1 (lymphocyte transmembrane adaptor 1)
- Pik3r2 (phosphoinositide-3-kinase regulatory subunit 2)
- Prkcd (protein kinase C, delta)
- Sh3gl2 (SH3-domain GRB2-like 2)
- Smpd1 (sphingomyelin phosphodiesterase 1, acid lysosomal)
- Trib3 (tribbles pseudokinase 3)

Genes annotated directly: involved in, IBA (10):
Dusp4, Styxl2, Dusp8, Dusp29, Dusp5, Dusp26, Dusp2, Dusp13b, Pbp2, Pp2d1

Genes annotated directly: involved in, ISO (4):
- Dusp3 (dual specificity phosphatase 3 (vaccinia virus phosphatase VH1-related))
- Pparg (peroxisome proliferator activated receptor gamma)
- Stmn3 (stathmin-like 3)
- Uchl1 (ubiquitin carboxy-terminal hydrolase L1)

Genes annotated directly: involved in, IEA (4):
Rgs14, Spry1, Spry4, Spry2

Genes annotated directly: involved in, ISS; IEA; ISO (4):
- Dab2ip (disabled 2 interacting protein)
- Psmd10 (proteasome (prosome, macropain) 26S subunit, non-ATPase, 10)
- Spry3 (sprouty RTK signaling antagonist 3)
- Trib1 (tribbles pseudokinase 1)

Further genes annotated to more specific terms (123):
- Abl1 (Abl proto-oncogene 1, non-receptor tyrosine kinase)
- Ace2 (angiotensin converting enzyme 2)
- Adipoq (adiponectin, C1Q and collagen domain containing)
- Agt (angiotensinogen)
- Aida (axin interactor, dorsalization associated)
- Akt1 (Akt serine/threonine kinase 1)
- Ankrd26 (ankyrin repeat domain 26)
- Arrb1 (arrestin, beta 1)
- Atf3 (activating transcription factor 3)
- Btn2a2 (butyrophilin, subfamily 2, member A2)
- C1ql4 (complement component 1, q subcomponent-like 4)
- Cd300a (CD300A molecule)
- Cdc42se1 (CDC42 small effector 1)
- Cdk5rap3 (CDK5 regulatory subunit associated protein 3)
- Ceacam1 (CEA cell adhesion molecule 1)
- Chrna10 (cholinergic receptor, nicotinic, alpha polypeptide 10)
- Chrna7 (cholinergic receptor, nicotinic, alpha polypeptide 7)
- Chrna9 (cholinergic receptor, nicotinic, alpha polypeptide 9)
- Cnksr3 (Cnksr family member 3)
- Cryba1 (crystallin, beta A1)
- Csk (c-src tyrosine kinase)
- Cyld (CYLD lysine 63 deubiquitinase)
- Dab2 (disabled 2, mitogen-responsive phosphoprotein)
- Dact1 (dishevelled-binding antagonist of beta-catenin 1)
- Dlg1 (discs large MAGUK scaffold protein 1)
- Dmd (dystrophin, muscular dystrophy)
- Dnaja1 (DnaJ heat shock protein family (Hsp40) member A1)
- Dsg3 (desmoglein 3)
- Dusp10 (dual specificity phosphatase 10)
- Dusp7 (dual specificity phosphatase 7)
- Dynlt1b (dynein light chain Tctex-type 1B)
- Eif3a (eukaryotic translation initiation factor 3, subunit A)
- Emilin1 (elastin microfibril interfacer 1)
- Epha4 (Eph receptor A4)
- Ephb2 (Eph receptor B2)
- Errfi1 (ERBB receptor feedback inhibitor 1)
- Ezr (ezrin)
- F2rl1 (F2R like trypsin receptor 1)
- Fbln1 (fibulin 1)
- Fem1a (fem 1 homolog a)
- Fktn (fukutin)
- Flcn (folliculin)
- Foxm1 (forkhead box M1)
- Foxo1 (forkhead box O1)
- Gper1 (G protein-coupled estrogen receptor 1)
- Gps2 (G protein pathway suppressor 2)
- Gsk3b (glycogen synthase kinase 3 beta)
- Gstp1 (glutathione S-transferase, pi 1)
- Gstp2 (glutathione S-transferase, pi 2)
- Gstp3 (glutathione S-transferase pi 3)
- Hdac3 (histone deacetylase 3)
- Hipk3 (homeodomain interacting protein kinase 3)
- Hmgcr (3-hydroxy-3-methylglutaryl-Coenzyme A reductase)
- Hsph1 (heat shock 105kDa/110kDa protein 1)
- Igf1 (insulin-like growth factor 1)
- Inppl1 (inositol polyphosphate phosphatase-like 1)
- Itch (itchy, E3 ubiquitin protein ligase)
- Itgb1bp1 (integrin beta 1 binding protein 1)
- Klf4 (Kruppel-like transcription factor 4 (gut))
- Klhl31 (kelch-like 31)
- Lif (leukemia inhibitory factor)
- Lmo3 (LIM domain only 3)
- Lyn (Lyn proto-oncogene, Src family tyrosine kinase)
- Mapk7 (mitogen-activated protein kinase 7)
- Mapk8ip1 (mitogen-activated protein kinase 8 interacting protein 1)
- Marveld3 (MARVEL (membrane-associating) domain containing 3)
- Mecom (MDS1 and EVI1 complex locus)
- Men1 (multiple endocrine neoplasia 1)
- Miso1 (mitochondrial inner membrane subdomain organizer 1)
- Ncor1 (nuclear receptor co-repressor 1)
- Ndrg2 (N-myc downstream regulated gene 2)
- Nherf1 (NHERF family PDZ scaffold protein 1)
- Nlrp12 (NLR family, pyrin domain containing 12)
- Nppa (natriuretic peptide type A)
- Nup62 (nucleoporin 62)
- Obox4 (oocyte specific homeobox 4)
- Pafah1b1 (platelet-activating factor acetylhydrolase, isoform 1b, subunit 1)
- Paqr3 (progestin and adipoQ receptor family member III)
- Pbk (PDZ binding kinase)
- Pdcd4 (programmed cell death 4)
- Per1 (period circadian clock 1)
- Phb1 (prohibitin 1)
- Pin1 (peptidyl-prolyl cis/trans isomerase, NIMA-interacting 1)
- Pin1rt1 (peptidyl-prolyl cis/trans isomerase, NIMA-interacting 1, retrogene 1)
- Ppia (peptidylprolyl isomerase A)
- Prkn (parkin RBR E3 ubiquitin protein ligase)
- Prmt1 (protein arginine N-methyltransferase 1)
- Psca (prostate stem cell antigen)
- Ptpn1 (protein tyrosine phosphatase, non-receptor type 1)
- Ptpn2 (protein tyrosine phosphatase, non-receptor type 2)
- Ptpn22 (protein tyrosine phosphatase, non-receptor type 22 (lymphoid))
- Ptpn5 (protein tyrosine phosphatase, non-receptor type 5)
- Ptprc (protein tyrosine phosphatase receptor type C)
- Ptprj (protein tyrosine phosphatase receptor type J)
- Ptprr (protein tyrosine phosphatase receptor type R)
- Qars1 (glutaminyl-tRNA synthetase 1)
- Ranbp9 (RAN binding protein 9)
- Rapgef1 (Rap guanine nucleotide exchange factor (GEF) 1)
- Rgs2 (regulator of G-protein signaling 2)
- Rps6ka6 (ribosomal protein S6 kinase A6)
- Sema6a (sema domain, transmembrane domain (TM), and cytoplasmic domain, (semaphorin) 6A)
- Sfrp1 (secreted frizzled-related protein 1)
- Sfrp2 (secreted frizzled-related protein 2)
- Sfrp4 (secreted frizzled-related protein 4)
- Sfrp5 (secreted frizzled-related sequence protein 5)
- Sh3rf2 (SH3 domain containing ring finger 2)
- Sirpa (signal-regulatory protein alpha)
- Sirt3 (sirtuin 3)
- Smad4 (SMAD family member 4)
- Stk38 (serine/threonine kinase 38)
- Synj2bp (synaptojanin 2 binding protein)
- Taok3 (TAO kinase 3)
- Tbc1d10c (TBC1 domain family, member 10c)
- Tlr4 (toll-like receptor 4)
- Tlr9 (toll-like receptor 9)
- Tnip1 (TNFAIP3 interacting protein 1)
- Trem2 (triggering receptor expressed on myeloid cells 2)
- Trp73 (transformation related protein 73)
- Tsc2 (TSC complex subunit 2)
- Vrk3 (vaccinia related kinase 3)
- Wnk2 (WNK lysine deficient protein kinase 2)
- Xbp1 (X-box binding protein 1)
- Zmynd11 (zinc finger, MYND domain containing 11)

Identifier: GO:0043409
Synonyms: down regulation of MAPK cascade; down regulation of MAPKKK cascade; down-regulation of MAPK cascade; down-regulation of MAPKKK cascade; downregulation of MAPK cascade; downregulation of MAPKKK cascade
Parent terms: is a regulation of MAPK cascade; is a negative regulation of intracellular signal transduction
Regulates: negatively regulates MAPK cascade
Child terms with annotated genes: negative regulation of stress-activated MAPK cascade (7); negative regulation of MAP kinase activity (38); negative regulation of JNK cascade (43); negative regulation of ERK1 and ERK2 cascade (82); negative regulation of ERK5 cascade (1); negative regulation of p38MAPK cascade (9)
